ANT1 (Saccharomyces cerevisiae): relations recorded in curated interaction databases

ANT1 interacts with ALG11 (BioGRID) [PMID 16093310]; CCR4 (BioGRID) [PMID 29158339]; PEX19 (BioGRID) [PMID 19451657]; SSA1 (BioGRID) [PMID 22940862].